Organism: Homo sapiens
Source: Human Phenotype Ontology gene annotations
Further genes annotated only to more specific terms: 371

Genes with this phenotype in their diseases (1):
- DCXR (dicarbonyl and L-xylulose reductase): Pentosuria (ORPHA:2843, frequent)

Phenotype: Abnormal circulating carbohydrate concentration
A deviation from the normal concentration of a carbohydrate in the blood circulation.
Identifier: HP:0011013
Parent terms: is a Abnormal circulating organic compound concentration
Child terms with annotated genes: Abnormal circulating monosaccharide concentration (366); Abnormal circulating sugar alcohol concentration (5); Abnormal circulating glycerol concentration (1); Increased level of galactitol in red blood cells (1); Elevated circulating glucosylsphingosine concentration (2)
